Organism: Danio rerio
Source: Alliance of Genome Resources disease annotations
Evidence codes: IEA electronic annotation

Associated genes (20):
- aicda (activation induced cytidine deaminase): marker via orthology, IEA based on AICDA (Hsa)
- cast (calpastatin): implicated via orthology, IEA based on CAST (Hsa)
- ccl35.2 (chemokine (C-C motif) ligand 35, duplicate 2): implicated via orthology, IEA based on Ccl2 (Rno)
- ccl38.1 (chemokine (C-C motif) ligand 38, duplicate 1): implicated via orthology, IEA based on CCL2 (Hsa); IEA based on Ccl2 (Rno)
- ccl38.6 (chemokine (C-C motif) ligand 38, duplicate 6): implicated via orthology, IEA based on CCL2 (Hsa); IEA based on Ccl2 (Rno)
- csf3a (colony stimulating factor 3 (granulocyte) a): implicated via orthology, IEA based on CSF3 (Hsa)
- csf3b (colony stimulating factor 3 (granulocyte) b): implicated via orthology, IEA based on CSF3 (Hsa)
- epx (eosinophil peroxidase): implicated via orthology, IEA based on MPO (Hsa)
- hck (HCK proto-oncogene, Src family tyrosine kinase): implicated via orthology, IEA based on HCK (Hsa)
- il10 (interleukin 10): marker via orthology, IEA based on IL10 (Hsa)
- lyn (LYN proto-oncogene, Src family tyrosine kinase): implicated via orthology, IEA based on LYN (Hsa)
- mpx (myeloid-specific peroxidase): implicated via orthology, IEA based on MPO (Hsa)
- serpina1 (serpin peptidase inhibitor, clade A (alpha-1 antiproteinase, antitrypsin), member 1): implicated via orthology, IEA based on SERPINA3 (Hsa)
- serpina1l (serine (or cysteine) proteinase inhibitor, clade A (alpha-1 antiproteinase, antitrypsin), member 1, like): implicated via orthology, IEA based on SERPINA3 (Hsa)
- serpina7 (serpin peptidase inhibitor, clade A (alpha-1 antiproteinase, antitrypsin), member 7): implicated via orthology, IEA based on SERPINA3 (Hsa)
- si:ch211-186e20.7 (si:ch211-186e20.7): implicated via orthology, IEA based on SERPINA3 (Hsa)
- tbk1 (TANK-binding kinase 1): implicated via orthology, IEA based on TBK1 (Hsa)
- zgc:113828 (zgc:113828): implicated via orthology, IEA based on SERPINA3 (Hsa)
- zgc:174259 (zgc:174259): implicated via orthology, IEA based on SERPINA3 (Hsa)
- zgc:174260 (zgc:174260): implicated via orthology, IEA based on SERPINA3 (Hsa)

Further genes annotated to more specific terms (147):
kng1, tgfb1b, cfbl, cpb2, mhc2dcb, tgfb1a, mhc1zfa, mhc1zea, ada2b, cd40, hmgb1a, elna, cd86, mfge8a, itgam.2, vcam1b, selp, zgc:123107, apcs, tnfa, prozb, elnb, vtnb, crhb, vwf,
tlr2, cfb, ifng1r, ucn1, edn1, ptpn22, zgc:103601, dhcr7, cat, sele, il17a/f1, si:rp71-1f1.5, il17a/f3, si:dkey-219e21.2, hmox1b, sod1, hp, hbl1, gdnfa, pon1, crp5, cyp1a, mhc2dab, tlr4ba, mbl2,
mmp2, adipoqa, ace, vtna, si:busm1-194e12.8, mhc1uma, nppb, itga2.2, icam3, agt, si:ch211-114c12.5, dscaml1, ccr2, vdra, slc11a2, cd28, stat4, hspa1b, mmp30, hsp70.3, vim, tnfb, jag1b, mfge8b, cd40lg,
fgf2, abcb4, si:dkey-78a14.5, il23r, tlr3, hsp70.1, crp7, si:ch211-226m16.2, nod2, adipoqb, flt1, bfb, mhc2daa, hbl4, mhc1zja, cd36, il21r.2, vdrb, viml, si:dkey-78a14.4, ccr11.1, serpine1, crp6, il4, il1fma,
thbd, crp3, mmp9, igf1, itga2.3, hsp70l, dld, il1b, il21r.1, plat, gfra1b, hbl2, crp4, mhc2dbb, mhc2dgb, fas, proza, mhc1zca, f5, mhc2dga, mhc2d8.45b1, zgc:194990, mhc1zda, jag1a, mlx,
il6, ifng1, tgfbi, gfra1a, tnfrsf1a, vegfab, gdnfb, si:ch73-54f23.4, irf8, vegfaa, ada2a, clu, stat3, zgc:101040, mhc1zba, vcam1a, dla, si:cabz01093077.1, ikbkg, hmgb1b, mhc1uba, hmox1a

Disease: vasculitis
A vascular disease that is characterized by inflammation of the blood vessels.
Identifier: DOID:865
Synonyms: Angiitides; Angiitis; Vasculitides
Parent terms: is a vascular disease
Child terms with annotated genes: Cogan syndrome (2); retinal vasculitis (14); thromboangiitis obliterans (18); Behcet's disease (95); Kawasaki disease (37); central nervous system vasculitis (46); phlebitis (8); Arteritis (57); Systemic Vasculitis (23); hypersensitivity vasculitis (22)
